# arterial endothelial cell differentiation (GO:0060842)

Organism: Rattus norvegicus
Source: miEAA, GO Annotations indirect mature

microRNAs (2):
rno-miR-34a-5p rno-miR-34a-3p
